Relations of Homo sapiens PIN1 in curated interaction databases, through Pathway Commons

PIN1 interacts with AATF (BioGRID) [PMID 17468107]; ABI2 (IntAct/BioGRID) [PMID 25416956, 29892012, 32296183]; ADAMTSL4 (IntAct/BioGRID) [PMID 25416956]; ADARB1 (IntAct/BioGRID) [PMID 21847096]; AJUBA (IntAct/BioGRID) [PMID 32296183]; AMOT (IntAct/BioGRID) [PMID 25416956, 32296183]; ANAPC10 (HPRD) [PMID 16055720]; ANKRD40 (IntAct/BioGRID) [PMID 25416956, 32296183]; AP2A1 (BioGRID) [PMID 16055720]; APBA1 (BioGRID) [PMID 33961781]; APBB1 (HPRD) [PMID 16055720]; APLP1 (IntAct/BioGRID) [PMID 21900206]; APP (IntAct/HPRD) [PMID 16554819, 32814053]; AR (BIND/BioGRID) [PMID 16137620, 34585037]; ARHGAP8 (IntAct) [PMID 20179103]; ARHGEF15 (BioGRID) [PMID 25416956]; ARID5A (IntAct/BioGRID) [PMID 32296183]; ATCAY (BioGRID) [PMID 18628984]; ATF2 (BIND) [PMID 15546613]; ATG16L1 (BioGRID) [PMID 30196744]; ATN1 (IntAct/BioGRID) [PMID 32296183]; ATP5F1B (IntAct/BioGRID) [PMID 21900206]; ATP5MJ (BioGRID) [PMID 18062707]; ATP6V1B2 (BioGRID) [PMID 22939629]; AXIN1 (IntAct/BioGRID) [PMID 19131971].
PIN1 interacts with BAG6 (BioGRID) [PMID 21900206]; BARD1 (IntAct/BioGRID) [PMID 31270457]; BCL11A (IntAct/BioGRID) [PMID 32296183]; BCL2 (BioGRID/HPRD) [PMID 11326318, 11988841]; BCL6 (BioGRID) [PMID 17828269]; BCLAF1 (BioGRID/HPRD) [PMID 16055720]; BICD1 (BioGRID) [PMID 28718761]; BICD2 (BioGRID) [PMID 28718761]; BLVRA (BIND) [PMID 16137620]; BRCA1 (IntAct/BioGRID) [PMID 31270457, 32193285]; BRD4 (BioGRID) [PMID 32416067]; BRD8 (IntAct/BioGRID) [PMID 32296183]; BTG2 (BioGRID) [PMID 15788397]; C2orf49 (BioGRID) [PMID 33961781]; C3orf36 (IntAct/BioGRID) [PMID 32296183]; CAPRIN1 (BioGRID) [PMID 16055720]; CARHSP1 (IntAct/BioGRID) [PMID 21900206]; CARM1 (BIND) [PMID 16137620]; CASP6 (IntAct/BioGRID) [PMID 21900206]; CBFA2T3 (BioGRID) [PMID 32296183]; CBS (IntAct/BioGRID) [PMID 25416956, 31515488]; CBY2 (IntAct/BioGRID) [PMID 25416956, 32296183]; CCDC184 (IntAct/BioGRID) [PMID 25416956, 32296183]; CCDC33 (BioGRID) [PMID 25416956, 32296183]; CCDC6 (IntAct/BioGRID) [PMID 32296183].
PIN1 interacts with CCDC88B (IntAct/BioGRID) [PMID 32296183]; CCDC90B (IntAct/BioGRID) [PMID 21900206]; CCNB1 (HPRD) [PMID 9499405]; CCND1 (BIND) [PMID 11805292]; CCNE1 (IntAct/BioGRID/HPRD) [PMID 16223725]; CCNF (BioGRID) [PMID 36114006]; CCNK (IntAct/BioGRID) [PMID 16055720, 26748711]; CDC25A (BioGRID) [PMID 18062707]; CDC25C (BioGRID/HPRD) [PMID 9499405, 10037602, 11604498]; CDC27 (BIND/BioGRID/HPRD) [PMID 9499405, 10037602]; CDC6 (BIND) [PMID 16109380]; CDK1 (HPRD) [PMID 11774038]; CDK10 (IntAct/BioGRID) [PMID 22158035]; CDK11A (BioGRID) [PMID 16055720]; CDK11B (BioGRID) [PMID 16055720]; CDK12 (IntAct/BioGRID) [PMID 16055720, 26748711]; CDK13 (IntAct) [PMID 26748711]; CDK2 (BioGRID/HPRD) [PMID 16223725]; CDK9 (HPRD) [PMID 11575923]; CDKN1B (BioGRID) [PMID 19584057]; CENPB (IntAct/BioGRID) [PMID 21900206]; CEP164 (HPRD) [PMID 16055720]; CEP19 (IntAct/BioGRID) [PMID 26638075]; CEP55 (IntAct/BioGRID) [PMID 25416956]; CEP76 (IntAct/BioGRID) [PMID 25416956, 32296183].
PIN1 interacts with CFL1 (BioGRID) [PMID 26344197]; CHAMP1 (BioGRID) [PMID 16055720]; CHPF (IntAct/HPRD) [PMID 16169070]; CLDN11 (BIND) [PMID 15924147]; CLPP (BioGRID) [PMID 31056398, 32628020]; CNKSR1 (IntAct/BioGRID) [PMID 25416956, 32296183]; COL11A2 (IntAct/BioGRID) [PMID 21900206]; CPEB1 (BioGRID) [PMID 26456073]; CPNE6 (IntAct/BioGRID) [PMID 21900206]; CREBBP (BIND) [PMID 15829968]; CRELD2 (IntAct) [PMID 21900206]; CSAD (IntAct/BioGRID) [PMID 21900206]; CSF2 (BIND) [PMID 16273101]; CSNK2A1 (IntAct/BioGRID/HPRD) [PMID 11940573]; CSNK2A2 (BioGRID/HPRD) [PMID 11940573]; CSNK2B (HPRD) [PMID 11940573]; CTNNB1 (BIND/BioGRID/HPRD) [PMID 11533658, 15829968]; CUL7 (BioGRID) [PMID 24711643]; CYP1A1 (IntAct/BioGRID) [PMID 28514442, 33961781]; DAB1 (IntAct/BioGRID) [PMID 25416956, 32296183]; DAB2 (BioGRID/HPRD) [PMID 12881709]; DAXX (BioGRID) [PMID 17938171]; DAZAP1 (BioGRID) [PMID 26344197]; DDAH2 (IntAct/BioGRID) [PMID 21900206]; DDB1 (BioGRID) [PMID 16055720].
PIN1 interacts with DDX17 (BioGRID) [PMID 16055720]; DDX24 (IntAct/BioGRID/HPRD) [PMID 16169070]; DDX3X (BioGRID) [PMID 16055720]; DDX5 (BioGRID) [PMID 16055720]; DEAF1 (IntAct/BioGRID) [PMID 21900206]; DHRS2 (HPRD) [PMID 19168580]; DHX15 (BioGRID) [PMID 16055720]; DIDO1 (BioGRID) [PMID 33961781]; DMPK (IntAct/BioGRID) [PMID 21900206]; DNAAF2 (BioGRID) [PMID 33961781]; DRC12 (IntAct/BioGRID) [PMID 32296183]; DUSP6 (BioGRID) [PMID 27432908]; DYNC1I1 (IntAct/BioGRID) [PMID 21900206]; E2F1 (BIND) [PMID 12808131]; E2F4 (BIND/IntAct/BioGRID) [PMID 11799067, 15525513, 15782160, 32296183]; EFS (IntAct/BioGRID) [PMID 32296183]; EFTUD2 (BioGRID) [PMID 16055720]; EIF1B (IntAct) [PMID 17353931]; EIF3G (IntAct/BioGRID) [PMID 21900206]; EP300 (BIND/BioGRID) [PMID 16137620, 16227615]; EPB41 (IntAct) [PMID 17353931]; ERBB2 (BioGRID) [PMID 19077306]; ETV6 (IntAct/BioGRID) [PMID 16055720, 32296183, 33961781]; EYA2 (IntAct/BioGRID) [PMID 32296183]; FAAP20 (BioGRID) [PMID 30789902].
PIN1 interacts with FABP5 (BioGRID) [PMID 26344197]; FADD (BioGRID) [PMID 23606538]; FASLG (HPRD) [PMID 11741599]; FBXW7 (BioGRID) [PMID 22608923, 25720964]; FHL5 (IntAct/BioGRID) [PMID 32296183]; FKBP1A (BioGRID) [PMID 26344197]; FKBP1B (BioGRID) [PMID 26344197]; FOS (IntAct/BioGRID) [PMID 16123044, 32296183]; FOSL1 (IntAct/BioGRID) [PMID 32296183]; FOXC2 (IntAct) [PMID 23878394]; FOXI1 (IntAct/BioGRID) [PMID 32296183]; FOXN1 (IntAct/BioGRID) [PMID 32296183]; FOXO4 (BioGRID) [PMID 18794148]; FOXP2 (IntAct/BioGRID) [PMID 25416956, 32296183]; FRS2 (BioGRID) [PMID 32296183]; FTSJ1 (IntAct) [PMID 17353931]; FUBP1 (BioGRID) [PMID 35831314]; FUCA2 (IntAct/BioGRID) [PMID 32296183]; G3BP1 (BioGRID) [PMID 16055720]; G3BP2 (BioGRID) [PMID 16055720]; GABPA (BioGRID) [PMID 34918396]; GAS7 (HPRD) [PMID 16055720]; GGA2 (IntAct/BioGRID/HPRD) [PMID 16189514]; GLI1 (IntAct/BioGRID) [PMID 28167297, 32296183]; GMEB2 (IntAct/BioGRID) [PMID 32296183].
PIN1 interacts with GOLGA2 (IntAct/BioGRID) [PMID 25416956, 32296183]; GOLGA6L9 (IntAct/BioGRID) [PMID 32296183]; GOT2 (BioGRID) [PMID 35831314]; GPAA1 (IntAct/BioGRID/HPRD) [PMID 16169070]; GPHN (HPRD) [PMID 17347650]; GPR152 (IntAct/BioGRID) [PMID 32296183]; GPX4 (BioGRID) [PMID 26344197]; GRSF1 (BioGRID) [PMID 32645484]; GSK3A (BioGRID) [PMID 26445356]; GTF2E2 (BioGRID) [PMID 33961781]; HADHA (BioGRID) [PMID 16055720]; HDAC1 (BioGRID) [PMID 26344197]; HDAC3 (IntAct/BioGRID) [PMID 21624135]; HES1 (BioGRID) [PMID 24270405]; HEXIM2 (IntAct/BioGRID) [PMID 25416956, 32296183]; HIF1A (BioGRID) [PMID 33550096]; HINT1 (BioGRID) [PMID 26344197]; HIPK2 (BioGRID) [PMID 24270405]; HLA-C (IntAct) [PMID 17353931]; HMGA1 (BIND) [PMID 15924147]; HNRNPC (IntAct/BioGRID/HPRD) [PMID 16189514]; HNRNPD (BIND) [PMID 16273101]; HNRNPH1 (BioGRID) [PMID 16055720, 26760575]; HNRNPK (BioGRID) [PMID 16055720]; HNRNPU (BioGRID) [PMID 16055720].
PIN1 interacts with HOMEZ (IntAct/BioGRID) [PMID 25416956, 32296183]; HOXA1 (IntAct/BioGRID) [PMID 32296183]; HSPE1 (BioGRID) [PMID 26344197]; IKZF1 (IntAct/BioGRID) [PMID 25416956, 32296183]; IKZF3 (IntAct/BioGRID) [PMID 25416956, 32296183]; INCENP (BioGRID) [PMID 18062707]; INO80E (IntAct/BioGRID) [PMID 32296183]; INS (BioGRID) [PMID 32457219]; IRAK1 (IntAct) [PMID 21743479]; IRF3 (BioGRID) [PMID 16699525]; ITCH (HPRD) [PMID 16055720]; ITGA4 (BioGRID) [PMID 22623428]; JAKMIP2 (IntAct/BioGRID) [PMID 25416956, 31515488]; JUN (BIND/BioGRID/HPRD) [PMID 11432833, 15546613, 29225075]; KAT5 (BIND) [PMID 15829968]; KCTD7 (IntAct/BioGRID) [PMID 32296183]; KIF20B (BioGRID/HPRD) [PMID 11470801]; KIF5A (IntAct/BioGRID) [PMID 21900206]; KIFC3 (IntAct/BioGRID) [PMID 32296183]; KLHL20 (IntAct/BioGRID/HPRD) [PMID 16169070]; KMT2B (IntAct/BioGRID) [PMID 21900206]; KRT31 (IntAct/BioGRID) [PMID 25416956, 32296183]; KRT34 (IntAct/BioGRID) [PMID 32296183]; KRT37 (IntAct/BioGRID) [PMID 32296183]; KRT38 (IntAct/BioGRID) [PMID 25416956, 32296183].
PIN1 interacts with KRT40 (IntAct/BioGRID) [PMID 25416956]; KRTAP10-1 (BioGRID) [PMID 25416956]; KRTAP10-3 (BioGRID) [PMID 25416956]; KRTAP10-6 (IntAct/BioGRID) [PMID 32296183]; KRTAP10-7 (IntAct/BioGRID) [PMID 25416956, 32296183]; KRTAP10-8 (IntAct/BioGRID) [PMID 32296183]; KRTAP10-9 (IntAct/BioGRID) [PMID 25416956]; KRTAP4-2 (IntAct/BioGRID) [PMID 25416956]; KRTAP5-9 (IntAct/BioGRID) [PMID 32296183]; LCN2 (IntAct/BioGRID) [PMID 32296183]; LEPR (IntAct/BioGRID/HPRD) [PMID 16169070]; LRIF1 (IntAct/BioGRID) [PMID 21900206]; LRRK2 (BioGRID) [PMID 31046837]; MAP1S (BioGRID) [PMID 16055720]; MAP2K1 (IntAct) [PMID 20179161]; MAP3K11 (BioGRID) [PMID 21988832]; MAP3K8 (IntAct) [PMID 24265246]; MAPT (IntAct/BioGRID/HPRD) [PMID 10391244, 16365047, 22235112, 32812023, 35063084]; MBD3 (BIND) [PMID 14633992]; MCL1 (BioGRID) [PMID 17670986]; MCM5 (BIND) [PMID 16109380]; MDFI (IntAct/BioGRID/HPRD) [PMID 16189514, 25416956, 32296183]; MECP2 (BIND) [PMID 14633992]; MED1 (BIND/BioGRID) [PMID 16055720, 16137620]; MEOX1 (IntAct/BioGRID) [PMID 32296183].
PIN1 interacts with MEOX2 (IntAct/BioGRID) [PMID 25416956, 32296183]; MERTK (HPRD) [PMID 16055720]; MLLT6 (IntAct/BioGRID) [PMID 32296183]; MOCS1 (BioGRID) [PMID 21988832]; MSI2 (BioGRID) [PMID 26344197]; MTFR1 (IntAct/HPRD) [PMID 16169070]; MTUS2 (IntAct/BioGRID) [PMID 25416956, 32296183]; MYC (IntAct/DIP/BioGRID) [PMID 15048125, 19131971, 26655473, 29467282]; MYF5 (IntAct/BioGRID) [PMID 32296183]; MYT1 (BIND/BioGRID) [PMID 9499405, 10504341]; NAB2 (IntAct/BioGRID) [PMID 25416956, 32296183]; NANOG (BioGRID) [PMID 30595538]; NCKIPSD (IntAct/BioGRID) [PMID 32296183]; NCOA1 (BIND) [PMID 16137620]; NCOA2 (BIND) [PMID 16137620]; NCOA3 (BIND/BioGRID/HPRD) [PMID 16137620, 16227615]; NCOR2 (IntAct/BioGRID) [PMID 18838553, 21624135]; NDUFA7 (BioGRID) [PMID 22939629]; NEDD4 (HPRD) [PMID 16055720]; NEK2 (BioGRID) [PMID 18062707]; NEK6 (IntAct/HPRD) [PMID 16476580]; NELFA (IntAct/BioGRID) [PMID 32296183]; NEUROD4 (IntAct/BioGRID) [PMID 32296183]; NFATC2 (BioGRID/HPRD) [PMID 11356192]; NFKBIA (BioGRID) [PMID 14690596, 32912968].
PIN1 interacts with NHERF1 (BioGRID) [PMID 11533036]; NME2 (BioGRID) [PMID 26344197]; NONO (IntAct/BioGRID/HPRD) [PMID 15701524, 16055720, 16189514, 25416956]; NOTCH1 (IntAct) [PMID 19151708]; NPM1 (BioGRID) [PMID 15670742]; NR4A3 (IntAct/BioGRID) [PMID 32296183]; NUP35 (IntAct/BioGRID) [PMID 32296183]; NUP43 (BioGRID) [PMID 32344865]; NUP62 (IntAct/BioGRID) [PMID 25416956, 32296183]; NUP98 (BioGRID) [PMID 27097363]; ORC1 (BIND) [PMID 16109380]; ORC2 (BIND) [PMID 15910003, 16109380]; ORC4 (BIND) [PMID 16109380]; OSGEP (BioGRID) [PMID 33961781]; OTUB1 (IntAct/BioGRID) [PMID 26752685]; PABPC1 (BioGRID) [PMID 16055720]; PAK2 (IntAct) [PMID 17353931]; PAX6 (IntAct/BioGRID) [PMID 32296183]; PBX1 (IntAct/BioGRID) [PMID 32296183]; PCBP2 (BioGRID) [PMID 26344197]; PDLIM7 (IntAct/BioGRID) [PMID 32296183]; PIM1 (BioGRID) [PMID 17297438]; PIP4K2A (IntAct/BioGRID) [PMID 28514442, 33961781]; PKIB (BioGRID) [PMID 21988832]; PKM (IntAct/BioGRID) [PMID 16055720, 21900206, 23178880].
PIN1 interacts with PKMYT1 (BIND/BioGRID/HPRD) [PMID 9499405, 10504341]; PLAGL2 (IntAct/BioGRID) [PMID 32296183]; PLEKHA5 (HPRD) [PMID 16055720]; PLEKHG2 (IntAct/BioGRID) [PMID 32296183]; PLK1 (BIND/BioGRID/HPRD) [PMID 9499405, 10037602, 16118204, 18062707]; PML (IntAct/BioGRID) [PMID 15670742, 18039859, 20100838, 21840486, 22033920, 24586174]; PNMA1 (IntAct/BioGRID) [PMID 25416956]; POLR2A (BIND/IntAct/BioGRID/HPRD) [PMID 10393805, 15899964, 26748711]; POLR2D (BioGRID) [PMID 33961781]; PPARG (BioGRID) [PMID 19996102]; PPIA (BioGRID) [PMID 26344197]; PPP1R2 (BioGRID) [PMID 18062707]; PPP2CA (BioGRID) [PMID 22939629]; PQBP1 (HPRD) [PMID 16055720]; PRKAB1 (IntAct) [PMID 17353931]; PRKN (BioGRID) [PMID 35256949]; PRPF40A (HPRD) [PMID 16055720]; PRPF8 (BioGRID) [PMID 16055720]; PRRC1 (IntAct/BioGRID) [PMID 16055720, 25416956]; PTOV1 (IntAct/BioGRID/HPRD) [PMID 16169070]; PTPN1 (HPRD) [PMID 9499405]; QARS1 (IntAct/BioGRID) [PMID 21900206]; RAB4A (BioGRID/HPRD) [PMID 10888662]; RAF1 (BIND/IntAct/BioGRID/HPRD) [PMID 15664191, 20179103, 20179161]; RAI1 (IntAct/BioGRID/HPRD) [PMID 16189514, 25416956].
PIN1 interacts with RARA (BioGRID) [PMID 15670742]; RBBP8 (IntAct/BioGRID/HPRD) [PMID 16189514, 25416956]; RBBP8NL (IntAct/BioGRID) [PMID 32296183]; RBL2 (BIND) [PMID 15525513]; RBPMS (IntAct/BioGRID/HPRD) [PMID 16189514, 25416956]; RELA (BioGRID/HPRD) [PMID 14690596]; REPS1 (BioGRID) [PMID 16055720]; REST (BioGRID) [PMID 25197063]; RNF208 (IntAct/BioGRID) [PMID 32296183]; RNPS1 (BioGRID) [PMID 16055720]; RPL35A (BioGRID) [PMID 33961781]; RPL4 (BioGRID) [PMID 16055720]; RPRD1B (BioGRID) [PMID 33961781]; RPS27A (HPRD) [PMID 16118204]; RUNX2 (IntAct/BioGRID) [PMID 24113655]; RUNX3 (BioGRID) [PMID 22580604]; RUVBL1 (BIND) [PMID 15829968]; SCAI (IntAct/BioGRID) [PMID 32296183]; SCYL1 (IntAct/BioGRID) [PMID 32296183]; SELENOV (IntAct/BioGRID) [PMID 32296183]; SEPTIN9 (BioGRID) [PMID 23990466]; SERPINB13 (BIND) [PMID 15829968]; SFPQ (BioGRID) [PMID 16055720]; SGK1 (BioGRID) [PMID 25667458]; SHKBP1 (BioGRID) [PMID 21988832].
PIN1 interacts with SLX4 (IntAct) [PMID 19596235]; SMAD2 (BioGRID) [PMID 19122240, 19920136]; SMAD3 (IntAct/BioGRID) [PMID 19122240, 19920136, 21685363, 21988832]; SMURF1 (HPRD) [PMID 16055720]; SNCA (BioGRID) [PMID 16365047]; SNCAIP (BioGRID) [PMID 16365047]; SNRNP200 (BioGRID) [PMID 16055720]; SNRNP27 (IntAct/BioGRID) [PMID 28514442, 33961781]; SNX12 (BioGRID) [PMID 26344197]; SNX3 (BioGRID) [PMID 26344197]; SOCS3 (IntAct/BioGRID/HPRD) [PMID 16169070]; SOD1 (BioGRID) [PMID 26344197]; SP1 (BIND/BioGRID) [PMID 15838506, 25398907]; SP140 (IntAct) [PMID 24267382]; SPR (BioGRID) [PMID 26344197]; SREK1 (HPRD) [PMID 14559993]; SRRM1 (BioGRID/HPRD) [PMID 16055720]; SRRM2 (BioGRID/HPRD) [PMID 16055720]; SRSF11 (BioGRID) [PMID 16055720]; SSBP2 (IntAct/BioGRID) [PMID 21516116]; SSBP3 (IntAct/BioGRID) [PMID 25416956, 32296183]; SSBP4 (IntAct/BioGRID) [PMID 21516116, 32296183]; SSC5D (IntAct/BioGRID) [PMID 32296183]; STIL (BioGRID/HPRD) [PMID 16024801]; STK3 (BioGRID) [PMID 33253791].
PIN1 interacts with SULT4A1 (IntAct) [PMID 19439498]; SUPT5H (IntAct/BioGRID/HPRD) [PMID 11575923, 21988832, 32296183]; SUPT6H (BioGRID) [PMID 33961781]; SYAP1 (IntAct/BioGRID) [PMID 28514442, 33961781]; TAB3 (IntAct/BioGRID) [PMID 25416956]; TAF1 (BIND) [PMID 12808131, 15899964, 15988478]; TAGLN2 (BioGRID) [PMID 26344197]; TAGLN3 (BioGRID) [PMID 26344197]; TBC1D4 (BioGRID) [PMID 16055720]; TBCA (BioGRID) [PMID 26344197]; TBP (BIND) [PMID 16137620]; TCF12 (IntAct/BioGRID) [PMID 32296183]; TCF4 (IntAct/BioGRID) [PMID 25416956]; TFG (BioGRID) [PMID 16055720]; TFPT (IntAct/BioGRID) [PMID 32296183]; TGOLN2 (BioGRID) [PMID 35696571]; THAP7 (IntAct/BioGRID) [PMID 25416956, 31515488]; THRAP3 (BioGRID/HPRD) [PMID 16055720]; TJP1 (BioGRID) [PMID 26344197]; TLE1 (BioGRID) [PMID 24270405]; TLE3 (BioGRID) [PMID 16055720]; TNIP1 (IntAct/BioGRID) [PMID 21988832, 25416956, 32296183, 36898370]; TNIP2 (BioGRID) [PMID 27609421]; TNS2 (IntAct/BioGRID) [PMID 32296183]; TOP2A (IntAct/BioGRID/HPRD) [PMID 11940573].
PIN1 interacts with TOX3 (BioGRID) [PMID 32296183]; TP53 (BIND/IntAct/BioGRID/HPRD) [PMID 12388558, 12397362, 16009130, 17906639, 21741598, 21900206]; TP63 (IntAct/BioGRID) [PMID 21741598, 32296183]; TP73 (BIND/BioGRID) [PMID 15175157, 15893728]; TRAF1 (IntAct/BioGRID) [PMID 25416956]; TRAF2 (IntAct/BioGRID/HPRD) [PMID 16189514, 25416956, 32296183]; TRAF6 (IntAct) [PMID 17353931]; TRIM27 (IntAct/BioGRID) [PMID 32296183]; TRIM28 (BioGRID) [PMID 29955894]; TRIM59 (BioGRID) [PMID 31488827]; TRIM67 (BioGRID) [PMID 36215168]; TRIP6 (IntAct/BioGRID) [PMID 25416956]; TRMT2A (IntAct/BioGRID) [PMID 21900206]; TSC2 (IntAct/BioGRID) [PMID 21900206]; TSC22D4 (IntAct/BioGRID/HPRD) [PMID 16189514, 21516116, 25416956, 32296183]; TUT1 (BioGRID) [PMID 16055720]; U2AF2 (BioGRID) [PMID 16055720]; UBA52 (HPRD) [PMID 16118204]; UBB (HPRD) [PMID 16118204]; UBC (HPRD) [PMID 16118204]; UBE2A (BioGRID) [PMID 22939629]; UBQLN2 (IntAct/BioGRID) [PMID 32296183]; UBQLN4 (IntAct/BioGRID/HPRD) [PMID 16713569]; UBXN2B (IntAct/BioGRID) [PMID 32296183]; UHRF2 (BioGRID) [PMID 27114453].
PIN1 interacts with UNC119 (IntAct/BioGRID) [PMID 21900206]; VCAM1 (IntAct) [PMID 22623428]; VHL (IntAct/BioGRID) [PMID 17353931]; VIRMA (BioGRID) [PMID 16055720]; VPS16 (BioGRID) [PMID 33961781]; WBP4 (HPRD) [PMID 16055720]; WEE1 (BioGRID) [PMID 9499405, 18062707]; WIZ (IntAct/BioGRID) [PMID 21900206]; WRNIP1 (BioGRID) [PMID 16055720]; WWOX (HPRD) [PMID 16055720]; XRCC5 (BIND) [PMID 15910003]; XRCC6 (BioGRID) [PMID 16055720]; YAP1 (BioGRID) [PMID 22939629]; ZBTB14 (IntAct/BioGRID) [PMID 25416956]; ZBTB2 (IntAct/BioGRID) [PMID 32296183]; ZBTB22 (IntAct/BioGRID) [PMID 25416956]; ZBTB42 (IntAct/BioGRID) [PMID 32296183]; ZBTB7B (IntAct/BioGRID) [PMID 25416956]; ZBTB9 (IntAct/BioGRID) [PMID 25416956, 32296183]; ZCCHC10 (IntAct/BioGRID/HPRD) [PMID 16169070]; ZMIZ2 (IntAct/BioGRID/HPRD) [PMID 16189514, 25416956, 32296183]; ZNF446 (IntAct/BioGRID) [PMID 25416956, 31515488, 32296183]; ZNF449 (IntAct/BioGRID) [PMID 32296183]; ZNF526 (IntAct/BioGRID) [PMID 32296183]; ZNF684 (BioGRID) [PMID 33961781].
PIN1 interacts with ZNF768 (IntAct/BioGRID) [PMID 32296183]; ZNF783 (IntAct/BioGRID) [PMID 32296183]; ZPBP (HPRD) [PMID 16055720]; ZRANB1 (BioGRID) [PMID 35944360].
PIN1 is in a complex with HNRNPD (CORUM) [PMID 16273101]; PPP2CB (CORUM) [PMID 15664191]; PPP2R1A (CORUM) [PMID 15664191]; PPP2R2A (CORUM) [PMID 15664191]; RAF1 (CORUM) [PMID 15664191].